Organism: Homo sapiens
Source: Enrichr library Rare Diseases GeneRIF Gene Lists
Set type: genes associated with a disease
Resource: https://www.ncbi.nlm.nih.gov/gene/about-generif

Genes (18):
MTOR, MOK, MIR371A, GPC3, AFP, MIR367, SLC2A3, KIT, ALPP, MIR372, TFAP2C, PARP1, TP53, MIR373, ZBTB16, SALL4, LIN28A, PTEN

Gene set: Extragonadal germ cell tumor
